Phenotype: small inguinal lymph nodes
Species: Mus musculus
Database: Mouse Genome Informatics, Mammalian Phenotype annotations of single-gene genotypes
Description: reduced size of the lymph nodes located in the groin area
Identifier: MP:0009624
Synonyms: decreased inguinal lymph node size; reduced inguinal lymph nodes
Parent terms: is a abnormal inguinal lymph node morphology

Genes whose perturbation gives this phenotype (6):
- Il7 (interleukin 7): Il7<hlb368>/Il7<hlb368> PMID:17179092
- Mmd (monocyte to macrophage differentiation-associated): Mmd<tm1Beij>/Mmd<tm1Beij> PMID:33421113
- Nfkb1 (nuclear factor of kappa light polypeptide gene enhancer in B cells 1, p105): Nfkb1<tm1Sley>/Nfkb1<tm1Sley> PMID:19060899
- Rab13 (RAB13, member RAS oncogene family): Rab13<tm1.1Ktg>/Rab13<tm1.1Ktg> PMID:25074980
- Rag2 (recombination activating gene 2): Rag2<tm1Avla>/Rag2<tm1Avla> PMID:17476358
- Rorc (RAR-related orphan receptor gamma): Rorc<tm1.1Zsun>/Rorc<tm1.1Zsun> PMID:28846085
